Set: BTO:0000491
Species: Homo sapiens
Database: Enrichr library Jensen TISSUES
Set type: genes or proteins expressed in a tissue or cell type
Resource: http://tissues.jensenlab.org/

Genes (11):
ARMC9 MGAM KLK4 ALB CPN1 OGA REN KRT85 OR2S2 VNN1 PTH
